mmu-miR-28c
Mus musculus, DIANA-TarBase v9

Targets supported by HITS-CLIP (4):
- Foxk1 (forkhead box K1)
- Creb1 (cAMP responsive element binding protein 1)
- Hnrnpa0 (heterogeneous nuclear ribonucleoprotein A0)
- Srsf6 (serine and arginine-rich splicing factor 6)
